Gene set: Gitelman syndrome
Species: Homo sapiens
Database: Enrichr library Rare Diseases GeneRIF Gene Lists
Set type: genes associated with a disease
Resource: https://www.ncbi.nlm.nih.gov/gene/about-generif

Genes (20):
- ACE2 (angiotensin converting enzyme 2)
- ARHGEF25 (Rho guanine nucleotide exchange factor 25)
- ATP6AP2 (ATPase H+ transporting accessory protein 2)
- AVPR2 (arginine vasopressin receptor 2)
- CALCA (calcitonin related polypeptide alpha)
- CAV1 (caveolin 1)
- CLCNKB (chloride voltage-gated channel Kb)
- CLDN16 (claudin 16)
- DUSP1 (dual specificity phosphatase 1)
- HMOX1 (heme oxygenase 1)
- KCNJ1 (potassium inwardly rectifying channel subfamily J member 1)
- KCNJ10 (potassium inwardly rectifying channel subfamily J member 10)
- PVALB (parvalbumin)
- REN (renin)
- RGS2 (regulator of G protein signaling 2)
- RHOA (ras homolog family member A)
- SLC12A1 (solute carrier family 12 member 1)
- SLC12A3 (solute carrier family 12 member 3)
- SLC26A3 (solute carrier family 26 member 3)
- STK39 (serine/threonine kinase 39)
